Organism: Homo sapiens
Source: Probes & Drugs

Targets (8):
- ALDH1A1 (aldehyde dehydrogenase 1 family member A1): biochemical pActivity 5.4
- ALOX15 (arachidonate 15-lipoxygenase): biochemical pActivity 5.7
- HPGD (15-hydroxyprostaglandin dehydrogenase): biochemical pActivity 4.85
- HSD17B10 (hydroxysteroid 17-beta dehydrogenase 10): biochemical pActivity 5.5
- KDM4E (lysine demethylase 4E): biochemical pActivity 4.9
- PKM (pyruvate kinase M1/2): biochemical pActivity 4.85
- RORC (RAR related orphan receptor C): biochemical pActivity 5.05
- TGR: biochemical pActivity 4.35

Compound: Morpholinylmercaptobenzothiazole
